Organism: Mus musculus
Source: Gene Ontology annotations
Aspect: biological process
Evidence codes: IDA direct assay; IEA electronic annotation; IGI genetic interaction; IMP mutant phenotype; ISO sequence orthology

Genes annotated directly (13):
- Abcc1 (ATP-binding cassette, sub-family C member 1): involved in, IMP (occurs in astrocyte) PMID:26200696
- Adrb2 (adrenergic receptor, beta 2): involved in, IGI with ComplexPortal:CPX-1070, UniProtKB:P07550 PMID:20395454; IEA; ISO
- Ager (advanced glycosylation end product-specific receptor): involved in, IMP (occurs in cortical layer II; occurs in cortical layer III) PMID:19221410
- App (amyloid beta precursor protein): acts upstream of or within, ISO | involved in, ISO
- Epha4 (Eph receptor A4): involved in, IGI with ComplexPortal:CPX-1134 (occurs in hippocampal neuron) PMID:24658113
- Fcgr2b (Fc receptor, IgG, low affinity IIb): involved in, IMP (occurs in hippocampal neuron; occurs in cerebral cortex neuron) PMID:23921129; ISO
- Fpr2 (formyl peptide receptor 2): involved in, IDA (occurs in neutrophil; occurs in microglial cell) PMID:11316806; ISO
- Gja1 (gap junction protein, alpha 1): involved in, IMP (occurs in astrocyte) PMID:26200696
- Grm5 (glutamate receptor, metabotropic 5): involved in, IGI with Prnp (occurs in neuron) PMID:24012003; ISO
- Lrp1 (low density lipoprotein receptor-related protein 1): involved in, IGI with UniProtKB:P05067, UniProtKB:P49768 (occurs in smooth muscle cell of the brain vasculature) PMID:23152628
- Prnp (prion protein): involved in, IGI with ComplexPortal:CPX-1134 (occurs in neuron) PMID:24012003; IEA; ISO
- Trem2 (triggering receptor expressed on myeloid cells 2): acts upstream of or within, ISO | involved in, IGI with ComplexPortal:CPX-1120 (occurs in microglial cell; occurs in hippocampal formation) PMID:29518356; ISO
- Tyrobp (TYRO protein tyrosine kinase binding protein): acts upstream of or within, ISO | involved in, IEA; ISO

Genes annotated directly: involved in, ISO (10):
- Atp1a3 (ATPase, Na+/K+ transporting, alpha 3 polypeptide)
- Cacnb1 (calcium channel, voltage-dependent, beta 1 subunit)
- Cdk5 (cyclin dependent kinase 5)
- Fpr3 (formyl peptide receptor 3)
- Gsk3b (glycogen synthase kinase 3 beta)
- Igf1r (insulin-like growth factor I receptor)
- Itga4 (integrin alpha 4)
- Parp1 (poly (ADP-ribose) polymerase family, member 1)
- Sirt1 (sirtuin 1)
- Vcam1 (vascular cell adhesion molecule 1)

Genes annotated directly: involved in, IEA; ISO (13):
Syk, Psen1, Cacna2d1, Lgmn, Cd36, Tlr4, Tlr6, Fyn, Snx6, Icam1, Ngfr, Cacna1a, Igf1

Genes annotated directly: involved in, IEA (4):
- Ephb2 (Eph receptor B2)
- Foxo3 (forkhead box O3)
- Lcn2 (lipocalin 2)
- Bace1 (beta-site APP cleaving enzyme 1)

Genes annotated directly: acts upstream of or within, ISO (4):
Apoa1, Apob, Apoe, Apoa2

GO term: cellular response to amyloid-beta
Any process that results in a change in state or activity of a cell (in terms of movement, secretion, enzyme production, gene expression, etc.) as a result of a amyloid-beta stimulus.
Identifier: GO:1904646
Synonyms: cellular response to beta-amyloid
Parent terms: is a cellular response to nitrogen compound; is a cellular response to oxygen-containing compound; is a response to amyloid-beta
